DIVAPLON
Homo sapiens, Probes & Drugs

Targets (16):
- GABRG1 (gamma-aminobutyric acid type A receptor subunit gamma1): biochemical pActivity 7.25
- GABRA1 (gamma-aminobutyric acid type A receptor subunit alpha1): biochemical pActivity 7.25
- GABRA6 (gamma-aminobutyric acid type A receptor subunit alpha6): biochemical pActivity 7.25
- GABRQ (gamma-aminobutyric acid type A receptor subunit theta): biochemical pActivity 7.25
- GABRB1 (gamma-aminobutyric acid type A receptor subunit beta1): biochemical pActivity 7.25
- GABRB3 (gamma-aminobutyric acid type A receptor subunit beta3): biochemical pActivity 7.25
- GABRG3 (gamma-aminobutyric acid type A receptor subunit gamma3): biochemical pActivity 7.25
- GABRA4 (gamma-aminobutyric acid type A receptor subunit alpha4): biochemical pActivity 7.25
- GABRA5 (gamma-aminobutyric acid type A receptor subunit alpha5): biochemical pActivity 7.25
- GABRG2 (gamma-aminobutyric acid type A receptor subunit gamma2): biochemical pActivity 7.25
- GABRA3 (gamma-aminobutyric acid type A receptor subunit alpha3): biochemical pActivity 7.25
- GABRB2 (gamma-aminobutyric acid type A receptor subunit beta2): biochemical pActivity 7.25
- GABRA2 (gamma-aminobutyric acid type A receptor subunit alpha2): biochemical pActivity 7.25
- GABRE (gamma-aminobutyric acid type A receptor subunit epsilon): biochemical pActivity 7.25
- GABRP (gamma-aminobutyric acid type A receptor subunit pi): biochemical pActivity 7.25
- GABRD (gamma-aminobutyric acid type A receptor subunit delta): biochemical pActivity 7.25
